Organism: Homo sapiens
Source: GeneSigDB
Tissue: Stem Cell
Study organism: Human
Platform: affy_U133Plus2
Source paper: PMID 18405367, Table2b1

Genes (42):
- BGN (biglycan)
- CALD1 (caldesmon 1)
- CCNA2 (cyclin A2)
- CCNB2 (cyclin B2)
- CDC42EP3 (CDC42 effector protein 3)
- COL11A1 (collagen type XI alpha 1 chain)
- COL1A1 (collagen type I alpha 1 chain)
- COL8A2 (collagen type VIII alpha 2 chain)
- CSPG4 (chondroitin sulfate proteoglycan 4)
- DNAAF4 (dynein axonemal assembly factor 4)
- ECM2 (extracellular matrix protein 2)
- FADS3 (fatty acid desaturase 3)
- FGFR2 (fibroblast growth factor receptor 2)
- FLNA (filamin A)
- GPC4 (glypican 4)
- GREM2 (gremlin 2, DAN family BMP antagonist)
- GYS1 (glycogen synthase 1)
- HAPLN1 (hyaluronan and proteoglycan link protein 1)
- HAS3 (hyaluronan synthase 3)
- IGFBP7 (insulin like growth factor binding protein 7)
- LMOD1 (leiomodin 1)
- LYPLAL1 (lysophospholipase like 1)
- MEF2A (myocyte enhancer factor 2A)
- MEST (mesoderm specific transcript)
- MFAP5 (microfibril associated protein 5)
- MGLL (monoglyceride lipase)
- MXRA5 (matrix remodeling associated 5)
- MYL9 (myosin light chain 9)
- PAWR (pro-apoptotic WT1 regulator)
- PDGFA (platelet derived growth factor subunit A)
- PDLIM7 (PDZ and LIM domain 7)
- SDC2 (syndecan 2)
- SLC2A4RG (SLC2A4 regulator)
- SPHAR
- SYNPO2 (synaptopodin 2)
- TPM1 (tropomyosin 1)
- TPM2 (tropomyosin 2)
- TPX2 (TPX2 microtubule nucleation factor)
- TUBB3 (tubulin beta 3 class III)
- TUBB6 (tubulin beta 6 class V)
- TUFT1 (tuftelin 1)
- VIM (vimentin)

Signature: StemCell_Tondreau08_52genes
Table 2b: List of genes detected by microarray analysis and modification of their expression after neurogenic differentiation (undifferentiated versus differentiated MSC)
